# MAPKAPK5 (MAPK activated protein kinase 5)

Organism: Homo sapiens
Source: KEA3, GTEx.coexp library
Content: genes co-expressed with the kinase across GTEx samples

Co-expressed genes (300):
EIF3C, HOXC9, RIOK1, PSMD3, WAPL, NUFIP1, SRP68, ABCB7, CHRAC1, DHX29, IARS2, EIF4H, RPUSD2, PSMA2, POLR1F, DNAAF5, MTIF2, RIOK2, PSMC6, MRPL14, ZNG1A, FAM185A, RPA1, PSMD11, GTPBP4,
EIF2B3, SLC30A6, PREP, TRAP1, SERBP1, PARL, ZW10, ALKBH8, EFL1, UTP4, RINT1, GPATCH4, NOA1, MARS2, E2F6, UTP15, GNL2, PLAA, INTS12, KRR1, TSR1, UBE3C, CLIP1, HECTD1, WDR74,
AIMP1, PSMA5, PA2G4, MRPL58, AP4E1, USP38, TRMT10C, PRKAR2A, IMP4, CCT6A, NAA35, CLPX, ZCCHC4, BMS1, PSMA7, PSMA3, AIRIM, SSBP1, NSMCE2, DDX46, MAVS, EIF2S1, LRPPRC, RPF1, SNHG16,
MRPS22, HAT1, PSMA1, PDCL3, ZNF16, TWNK, SRFBP1, FYTTD1, HOXA7, WDR43, ATG10, RRS1, PSMD7, RRN3, DPM1, MRPL9, DDX59, CCDC47, POLE3, ZCCHC10, NOP9, NFX1, DLST, UCK2, MRPL11,
GTPBP8, MIX23, DDX54, TEAD4, TRMT61B, PRKRA, PUS7, RTCB, PCGF6, IFRD2, EIF2S2, DCAF4, POLR3E, NUDT19, RRM1, EIF3A, JAGN1, EIF4G1, APOOL, UBQLN1, RWDD4, IPO7, DPH2, ANAPC10, TPRKB,
USO1, SDAD1, GRWD1, CSNK2A1, LTV1, ETF1, WDR3, SPPL2A, RAD23B, PHB2, PRMT5, OSBP, MMADHC, ZNF383, KIF16B, PSMC1, BRF2, MRPS18A, MRPL37, MRM3, PYROXD1, SEC24B, TTC27, MCPH1, DHX37,
YME1L1, WHAMM, PINX1, PPP6C, VPS26C, FASTKD4, AIMP2, NAA15, GAR1, PSMB1, NAA25, TFB2M, ALKBH3, AFG3L2, DPH6, ABCF1, BCL2L13, DDX19A, FASTKD2, UTP11, PHF5A, INO80, DCUN1D5, CDKAL1, NRIP1,
STX17, SATL1, NIFK, RPUSD4, EIF3J, ANXA7, EIF3B, NSUN2, UFD1, KANSL2, ZSCAN21, DNTTIP2, CEBPZ, PDAP1, MRPS35, KTN1-AS1, NAF1, STAG1, NOM1, OGFOD1, PMM2, TATDN1, WDR70, RABGGTB, NOL10,
ADSL, NHEJ1, ZNF584, ALKBH2, NOP16, ZNF324B, PPTC7, ABRAXAS2, METAP2, CDYL, ZNF805, COPS2, DNAJC2, RBIS, CUL4A, RRP9, CDV3, NT5C3A, USP39, SUCLG2, MRPS18B, MRPS16, RIC1, RBFA, PBDC1,
L2HGDH, EIF2A, SCO1, B3GALNT2, RPAP3, MPHOSPH10, UBE3A, PSMB2, MTREX, EIF3I, DCTPP1, RSL1D1, BECN1, ENY2, RRP15, PSMD13, RPF2, EFTUD2, NUP37, MID2, EXOSC6, SNW1, SLC25A26, TOX4, PSMC2,
RNASEH1, MRPL3, PET117, DYM, NAA50, TYW2, THG1L, MRPS18C, MED14, MRPL39, POLR2B, METTL2A, UEVLD, BYSL, WBP11, PNO1, HNRNPAB, TYW1, GPN3, ALG11, NOP14, TGS1, TMEM186, AKAP8, HOXC-AS1,
VRK2, ATF1, UBIAD1, NOL11, KICS2, NARS2, PGGT1B, RWDD2B, STOML2, TMEM131, OXA1L, NGDN, UCHL3, GPN1, KARS1, ZNG1B, TIMM9, CHCHD3, ZNF778, EMG1, DAP3, CNBP, TIMM23B, PRPF18, SMAP1
